Set: granule cell
Species: Homo sapiens
Database: Harmonizome dataset TISSUES Text-mining Tissue Protein Expression Evidence Scores
Description: In neuroscience, granule cells refer to tiny neurons (a type of cell) that are around 10 micrometres in diameter. Granule cells are found within the granular layer of the cerebellum, layer 4 of cerebral cortex, the dentate gyrus of the hippocampus, and in the olfactory bulb. (BRENDA Tissue and Enzyme Source Ontology, BTO_0003393)
Set type: tissue
Association: protein-tissue associations from automated text-mining of biomedical literature
Measurement: association by text-mining

Genes (701):
BDNF CALB1 CA4 PVALB DCX CALB2 GRIN2C SHH GRIN2B CASP3 RELN CBLN1 GRM1 GRIN2A GRM2 FOS RBFOX3 ASTN1 CNTN2 NGF NTF3 JUN GAD2 PDYN TRNAU1AP
CA13 KCNK9 GRIA1 ADCYAP1 SYP GRM4 GABBR1 RBM10 PTCH1 AKT1 NPY SLC17A7 SYN1 GRM5 LMTK1 CDK5 GRIA4 SST ATOH1 PROX1 GFAP SP4 MAP2 GAD1 GDF5
ARC CREB1 NCAM1 CALM2 CALM1 NES EIF4G2 IGF1 CALM3 ZIC1 GPHN PRNP CBLN3 CNR1 GLI1 SLC6A1 GRM7 CAMK2G GRIK1 MAPT GLS CBLN2 GRID2 SLC32A1 SDF4
ACHE CBLN4 BAX RTN4R GLS2 NRCAM MARCHF7 SMO GAP43 ADCY2 NEUROD2 MGAM NTF4 GSK3B MEF2D GABRA6 BARHL1 PENK UNC5C GRIA2 DNTT GRIN2D MYEF2 E2F1 KCNC1
NEUROD1 CCK SCN8A LRP8 DISC1 BCL2L11 TARP GCN1 TH SLC24A1 MAPK8 CARD17P DPYSL4 SLC30A3 NPTX1 MAG L1CAM DNAH8 SHISA9 SLC17A6 ITPR1 HPCA CAMK4 SYNPR KCNK10
CAMK2B SOD2 ERBB4 HOMER2 AHSG NPS CAMSAP1 PLXNB2 KCNJ12 CA1 MEF2A NR2C2 NGFR SCG2 KARS1 GABRA4 MAP1B ATAD1 PAFAH1B1 CHAT GRIA3 TRIM17 BCL2L1 HGFAC RTN4
HSPA4 GDNF NR3C1 GCLM CACNG2 PTF1A FGF2 TNC NRG1 FYN KCNA1 CNTN6 GLUL RYR1 SLC1A3 VLDLR GLUD2 AIFM1 ENO2 CACNA1A EGR3 NTN1 KCNK5 CASP9 DSCAM
SLC8A1 CADPS PAX6 KCNK2 PCNA TP53 PGBD5 PARP1 UNC13C SEMA6A CAT EN2 BSN TSC22D4 SEMA3F GCLC GLB1 PGBD3 OPRM1 CAMKK2 NCAN TAC1 NTM MARCKS EGR1
NXPH3 NR3C2 DPP6 FABP7 DPYSL3 SRC CHGB GPR3 NEUROD6 KCNK3 SCN1B MEA1 NDUFB11 CXCL12 SCN3A SYT2 CHRNA4 SEMA4G POMT2 CCND1 ADNP HOMER1 MAP4 CDC42 TARDBP
SLC25A18 CCDC88A POMGNT1 CAST ITPR3 FRMD3 HDAC9 CAPS2 HRK GABRD KLF10 RORA NRGN SRR SNAP23 CLN3 ANK3 PTPRZ1 DECR1 NCS1 SLC17A8 ALG10 TNR FAAH TRPC3
SIRT2 EIF6 MYO5A PLA2G1B GRIN1 GAS1 NDEL1 NLGN2 CPSF4 CCND2 LRRTM4 RAC3 FGFR2 TSPAN5 RAC1 CRMP1 P2RX7 FRMPD2 LDB3 KCNJ4 IL1B PDE1C NOS1 FGF22 LPP
GDF7 SLC24A4 GPR12 SCN2A CAMK2A GRM3 EN1 KCNV1 SYNPO FGF1 APP HPCAL1 ASCL1 STX1B CASP8 MAMSTR ZIC4 ROBO2 GOT2 CORT SEMA4C CACNA2D2 GAPDH C9orf72 KCTD8
OLIG2 SYT15 MTOR GOT1 SLC25A12 SLC1A1 CIC CSTB SYT4 PREP PAF1 HES5 SPTBN4 FOSB FN1 CDK4 ADORA1 PLCD1 SH3RF1 ALG10B GPR6 EGR4 CXCR4 HSPA8 PICK1
DNER UNC13A HCN1 GJD2 CSAD DNM2 MECOM CHRM3 SEMA6C SLC24A3 TUBA1A CEP120 DAGLA FGFR1 RICTOR LUZP6 STMN2 ABR NFKBIB MYCN TECTA GLI2 NCLN NTRK3 GALR1
YIF1B CAMSAP3 TACSTD2 SYN2 NFKBIA GRIK4 IGKV1-17 FGF14 NOTCH1 FOXG1 SYT1 CA14 TPBG LAMA1 YY1AP1 WNT7A STK36 IGF1R KCTD11 CELF2 SCGN GRM8 EIF2AK3 KLF7 NLGN1
GPR135 ATXN3 ARHGEF9 PRIMA1 SYT3 HTR1A NEFL ANK2 MRAP PTPA PTEN CDH2 PLXNA2 HUWE1 SH3GL1 FRAT1 SPIRE2 MDK PAX2 MAP3K12 ZIC2 INA BCL2 RGS6 AMPH
CDK2 ACTG1 DAG1 INSM1 NHLH1 BMP6 SLC1A2 MAPK3 ZHX2 PNPO SLC8A2 TUBA1C CPLX1 NAPEPLD ASTN2 STAT3 IQSEC2 TRPC4 RPS3 KCNJ3 FERMT2 PAPSS1 SYN3 EPHA4 WIZ
EPHA5 ACTB SKOR2 PRKCI CADPS2 ATF2 DLG4 PC MCM2 ULK1 HCN2 NFASC GAL PDE1A HIVEP2 PLAT LYN VSNL1 CARTPT EFNB1 TRPC6 MARCKSL1 KCNMA1 CRH CHRM2
ZNF423 KCNJ9 ESR2 ORC3 MEF2C BICD2 ODC1 PPM1F IL6 SLC1A6 ZDHHC8 ATM YWHAH FAIM2 KCNA2 PSEN1 NPY2R INS PDE2A MGLL POMT1 NPTX2 P2RX1 MAP3K13 BMP7
GBX2 SOS1 FGF8 BOC DSCAML1 PATE1 DBN1 DGKI CEMIP2 ACTN2 TAP1 NAIP SCN4B CDK5R2 RACK1 CA3 AHR RAB15 HAPLN4 PSMC6 P2RX3 CNTF ESR1 ATP2B3 GUCY2C
ATP2B2 ALB EMG1 NPR1 NRN1 HTT TNFRSF19 CEP290 MCM7 ZBTB18 PSG3 ST6GALNAC5 RGS7 KCNJ2 CNP PEX13 SLC6A8 PFN3 CNIH2 EIF2S1 CACNA1B EPHB3 LINGO1 OPRK1 CDAN1
SEMA3C KCTD12 AGTPBP1 FOXO1 CSN3 VGF EMX2 ULK2 BEST1 CNTN1 LSAMP KCNK12 ROBO3 CAMKK1 PSAP TXNRD2 MAPK14 DAO PTPN3 SIRT1 HMOX1 TSC22D1 NRP2 RNF139 MAOB
GPR55 TNF FZD9 CNOT1 ACSM3 ANK1 EPS8 FXYD7 ANKRD6 IMMT VIP SGMS2 CALCA LMTK2 ATCAY RYR2 AIF1 PTGS2 SPTBN1 RELA DGAT1 CDH22 CHST15 AATF GLRX2
TRPV1 KCNAB1 NEU3 DAGLB CA12 NAV2 SPTB GPER1 BIRC2 HTR3A CNOT2 TXNRD1 KCNC4 ACOD1 DLGAP1 RIC8A FLRT3 PTCH2 DPYSL5 WARS1 ADPRH ETV1 PLD2 ID2 ANTXR1
CHST10 SUCLG2 APEH DDIT3 TLE1 DYNLL1 KCNJ11 NOTCH2NLA SPAST KCNK1 DNAJB1 GRB2 SNAP25 LRRC4 NOTCH2 NFKBIZ ANXA7 KCNJ6 PRKCB ZNF521 GNAQ SPTAN1 OTX2 GBA2 EFNA5
PRF1 CDK1 CDKN2C CYB5A SIRT5 NUMB KIAA0586 FOXO6 SNRK PAWR RLIM BANF1 DUSP2 ATP5PO BIRC3 SHROOM3 CTSB HOMER3 GPM6A CDON POU6F1 HNRNPH1 CAV2 B4GALNT1 GPC5
FAT2 MAP3K10 C1QTNF5 GPC1 GPX1 CER1 SIRT6 RGS7BP MARK1 AKAP9 RTN3 NFIA C12orf57 NEU1 IL16 MAP2K7 NCR3 SEBOX PRKAR2B OMG NUDC CDKN1B XDH THTPA TGFB2
FASLG TIAM1 CLTB BTG2 VAPA PEX1 ARHGAP4 VAMP2 PRKN ACO2 INTU NSF ERVW-1 LDLRAD4 TDP1 PARD3 DPP10 OPA1 PACSIN1 CRCP NFIX LMNB1 SHANK1 LDHAL6A APTX
SLC29A4
